Relations of Homo sapiens GARS1 in MSigDB transcription factor motif sets, through Pathway Commons

GARS1 has its expression controlled by AHR; CEBPB; DDIT3; MAZ; PAX4; XBP1.